Organism: Mus musculus
Source: MSigDB 2026.2.Mm, Mammalian Phenotype Ontology

Members (9):
Cycs, Tfap2a, Zic3, Apaf1, Casp3, Grhl2, Celsr1, Kdm6a, Foxi3

Gene set: MP_CRANIOSCHISIS
incomplete closure of the skull, usually congenital
Exact source: MP:0000919
